Crocidura dsinezumi: curated Gene Ontology annotations
Source: UniProt-GOA
Evidence codes: ISS sequence or structural similarity

mitochondrial inner membrane (cellular component, GO:0005743)
- MT-CYB (Cytochrome b): located in, ISS
